Set: Senter syndrome
Species: Homo sapiens
Database: Enrichr library Rare Diseases AutoRIF Gene Lists
Set type: genes associated with a disease
Resource: https://amp.pharm.mssm.edu/geneshot/

Genes (22):
TNF, EPCAM, C5, CGA, MSH6, BRCA2, FMR1, CA1, USF3, BRCA1, STH, MLH1, PIP, RAN, MSH2, PAM, FH, TNFSF10, BRAF, MECP2, GRM5, PMS2
